Aneurysm
Rattus norvegicus, Rat Genome Database disease ontology annotations

Pathological outpouching or sac-like dilatation in the wall of any blood vessel (ARTERIES or VEINS) or the heart (HEART ANEURYSM). It indicates a thin and weakened area in the wall which may later rupture. Aneurysms are classified by location, etiology, or other characteristics.

Identifier: DOID:9001665
Synonyms: Aneurysms; Fusiform Aneurysm; Saccular Aneurysm
Parent terms: is a vascular disease
Child terms with annotated genes: intracranial aneurysm (42); aortic aneurysm (147); Ruptured Aneurysm (7); Retinal Arterial Macroaneurysm (1); Dissecting Aneurysm (16); heart aneurysm (7)
Evidence codes: IEP expression pattern; ISO sequence orthology

Genes annotated directly (11):
- Col3a1 (collagen type III alpha 1 chain): ISO PMID:2349939
- Col5a1 (collagen type V alpha 1 chain): ISO from ClinVar
- Col5a2 (collagen type V alpha 2 chain): ISO from ClinVar PMID:28492532
- Fbn1 (fibrillin 1): ISO from ClinVar PMID:12161601
- Il6 (interleukin 6): ISO from CTD PMID:34796763
- Mbl2 (mannose binding lectin 2): ISO PMID:16385529
- Mmp1 (matrix metallopeptidase 1): ISO from CTD PMID:21742783
- Myh11 (myosin heavy chain 11): ISO from ClinVar
- Nox4 (NADPH oxidase 4): IEP PMID:19620512
- Slc2a10 (solute carrier family 2 member 10): ISO from ClinVar PMID:17935213
- Spp1 (secreted phosphoprotein 1): ISO PMID:11567232

Further genes annotated to more specific terms (173):
Abca3, Ace, Ace2, Acox1, Acta2, Adam10, Adam17, Adamtsl2, Adipoq, Adm, Adnp, Ager, Agt, Agtr1a, Ahcy, Alox5, Aoc3, Apoe, Arih1, Asph, Asxl3, Atp7a, Bcl2, Blk, Bmerb1,
Braf, Casp3, Cav1, Cbs, Ccl2, Ccn1, Cep20, Col11a1, Col1a1, Col1a2, Col22a1, Col6a3, Crp, Csf2, Cst3, Ctsb, Ctsk, Ctss, Cxcl10, Cxcl9, Cxcr3, Dab2ip, Dapk1, Defb30, Defb44,
Edn1, Edn2, Efemp2, Ehf, Eln, Eng, Ezh2, Faslg, Fbn2, Flna, Fmnl2, Folh1, Foxe3, Ftl1, Fto, Gata4, Gata5, Gatm, Gja1, Gpx1, Gpx3, Hdac4, Hmox1, Ifng, Igfbp7,
Il10, Il1b, Ildr1, Itgam, Itgav, Itpkc, Jag1, Klf15, Klf5, Kmt2d, Kng1, Lox, Mapk8, Mat2a, Med12, Mfap5, Miat, Mill1, Mir140, Mir143, Mir145, Mir363, Mitf, Mmp12, Mmp13,
Mmp14, Mmp2, Mmp3, Mmp8, Mmp9, Mthfd1, Mthfr, Mtr, Mtrr, Myh9, Mylk, Myocd, Ncf1, Nde1, Neil2, Nnmt, Nono, Nos1, Nos2, Nos3, Notch1, Npr1, Nr1h3, P2ry12, Parp1,
Pkd1, Pkd2, Pla2g7, Plau, Plod1, Pon1, Postn, Prkg1, Ptger4, Ptgs2, Ptpn11, Robo4, RT1-Ba, RT1-Db1, Sell, Serpine1, Ski, Slc19a1, Smad2, Smad3, Smad4, Smad6, Sod2, Sort1, Sox17,
Sptbn1, Sptlc1, Srfbp1, Tbc1d2, Tgfb2, Tgfb3, Tgfbr1, Tgfbr2, Thsd1, Thsd4, Timp1, Timp2, Timp3, Timp4, Tmpo, Tnf, Tsc1, Tyms, Vcan, Vegfa, Vkorc1, Vwf, Zfp658
